intellectual developmental disorder, autosomal recessive 58
Homo sapiens, GenCC gene-disease validity submissions

Identifier: MONDO:0014996

Genes (1):
- ELP2 (elongator acetyltransferase complex subunit 2): moderate (autosomal recessive, Ambry Genetics); strong (autosomal recessive, Labcorp Genetics (formerly Invitae)) PMID:21937992 PMID:25847581; strong (autosomal recessive, G2P) PMID:21937992 PMID:25847581; strong (autosomal recessive, PanelApp Australia) PMID:21937992 PMID:25847581; 1 more
